Organism: Xenopus tropicalis
Source: Gene Ontology annotations
Aspect: molecular function
Evidence codes: IBA biological aspect of ancestor; IEA electronic annotation

Genes annotated directly (1):
- afmid: enables, IEA; IBA

GO term: arylformamidase activity
Catalysis of the reaction: N-formyl-L-kynurenine + H2O = formate + L-kynurenine.
Identifier: GO:0004061
Parent terms: is a hydrolase activity, acting on carbon-nitrogen (but not peptide) bonds, in linear amides
